integrin alphaM-beta2 complex
Rattus norvegicus, Gene Ontology annotations

An integrin complex that comprises one alphaM subunit and one beta2 subunit.

Identifier: GO:0034688
Synonyms: alphaM-beta2 integrin complex
Parent terms: is a integrin complex
Aspect: cellular component
Evidence codes: IEA electronic annotation; ISO sequence orthology

Genes annotated directly (2):
- Itgb2 (integrin subunit beta 2): part of, IEA; ISO
- Itgam (integrin subunit alpha M): part of, IEA; ISO
